Gene list: MYC 20876797 ChIP-ChIP MEDULLOBLASTOMA Human
Species: Homo sapiens
Database: Enrichr library ChEA 2022
Study: PMID:20876797
Set type: target genes near binding peaks of a transcription factor in ChIP experiments
Resource: https://maayanlab.cloud/chea3/

Genes (1086):
ZNF706, MTMR8, FOXD2, NCAM2, ZNF213, EPM2A, TPD52, CACNA1H, SHQ1, PNKD, ZNF589, CABP1, CCR10, NPAS1, MN1, DIRAS2, TBC1D14, NAT2, RUNX3, NPNT, ATF2, CAMTA1, AKR1A1, GLRA3, FBXO28,
HERC1, EXOC2, SLC8A1, BTN1A1, KCND2, PTPRC, SVOP, IRS4, SLC25A15, SALL4, OPCML, CHCHD2, POLI, INSM1, PUS3, SLC10A1, CHRNB4, HESX1, HOXC13, ARRDC3, FARS2, TSEN34, FANCL, PLCB1, CLYBL,
GMPPB, ZNF34, FSIP1, MAEA, PAX6, COL9A1, ITGA8, NUDT17, IQGAP3, BTBD10, RGMA, REXO4, UNC45A, PPP1R13B, TYW2, PDGFD, TRIM43, RAB8A, CEP170, TBC1D2B, MRPS6, C1QTNF8, OR1F1, BTNL9, TMF1,
ADAMTS19, ITGAM, TTLL3, WBP4, UGT2B11, SLITRK6, TNFSF18, ICAM5, GSTA1, CHUK, HSD17B7, BNC2, SLC39A10, BANP, ZNF675, PPARGC1A, RPS27, HARS2, RAB35, MATK, SLC16A4, SNAPC3, WNK1, SEMA3A, PNMA2,
LRRIQ1, ING4, PWP1, PALMD, ZFPM1, TPTE, ST8SIA1, ANPEP, GTPBP8, ESD, HLA-E, NDUFS8, ARL8B, XCL2, AGTRAP, TMEFF2, ZNF197, DAP, OR4D11, PML, NAV1, CCNH, G3BP2, ZNF334, EPHB4,
BRDT, SORCS2, YWHAZ, PGBD5, RPL23A, SH2D4B, CCND1, GALNS, DUS4L, TRPM3, BPGM, PSD3, BCL2L1, WNT1, ZFP36L2, CST7, SIRT7, SFXN5, PAFAH2, CHODL, ERCC6, TNPO2, CA5A, BCAP29, SCNN1A,
DENND1A, PABPC1, RGR, SDK1, TP53RK, ARSK, CDH8, TMEM39A, COX6B2, CSN3, SCN7A, ALOXE3, CDY1, PPP2CA, C5, ELAC1, CNTN6, ARID1A, NFIX, DHX15, MAST1, LMX1A, SETBP1, GALR1, MAN1A1,
DBNL, RHOF, IGF2BP3, GOLGA5, FOXD3, PRKAA2, PLEKHG3, CSMD3, MLLT3, ZNF281, HAAO, TBL1XR1, VPS13C, CAMK2B, LZTS1, PTPN22, TGIF2LY, COL19A1, PPEF1, GPR150, PARVA, SPOCK3, RAP1GDS1, HOXB2, PAX1,
NLGN4X, GABPA, GORASP1, ZCCHC2, CTNNA3, WNT2, GPR160, POLN, PRKD1, AGA, EME1, SLC35D1, GRAP, FN3KRP, BCL2, CNN2, ANKRD12, CHRNA1, KCND3, GALNT14, FBXL13, FOXP2, CALCOCO1, WDSUB1, NCK2,
GADD45A, MRO, GTF2F2, RGS13, HOXB3, NTN4, LRPPRC, HOXA7, ARL11, RARB, PDIA5, HHIP, NEIL2, EIF2A, ST6GALNAC5, PCDH15, GPR78, ZNF517, HAO1, NME6, RAB13, EPHA4, OLIG1, NTRK2, BRWD1,
MYOM3, HTRA1, TMEM18, TSPAN12, PNRC2, PRICKLE1, RB1, GLIPR1, CHRNA7, RPE, NKX2-5, LMO7, MEGF10, ATCAY, DDN, EDEM1, VIPR2, ID2, IDS, ZNF35, COL5A2, ASB7, GNL1, HMGB2, DOCK7,
MARK1, PROK2, SP7, LHX8, PTPRK, TRPC3, GAB4, AADAT, RPS29, PGBD4, ENC1, MBP, TBPL1, FLYWCH1, RNF123, CACNA1C, CLIC4, MELK, NMD3, GATAD2A, GBE1, NEU2, THAP5, ADAMTS13, ONECUT2,
PLD5, SEC61G, CDH11, LYL1, SLC6A15, FAF1, CYP39A1, TXN2, ALG6, TRMT1, ATG16L1, HSBP1, RHCG, PELO, SEL1L, DNM3, PBOV1, CDC14A, NAB2, GPC5, PTPRU, CSRP2, PCCB, ST6GALNAC2, ATOH8,
ASB17, VIP, TTC23, LSP1, JAG1, TSPAN5, RAB33A, HOOK3, ATG4C, EPC1, CBFB, SCGN, FCGR1A, FBXW7, ADAMTS5, FBXO42, SLC11A1, TMEM106A, SIPA1, POLR2E, PCDH7, BCAT2, HTR2A, UNC5D, SEC61A2,
GPX5, SP8, GSC, ASB14, ZNF667, TEAD1, ZFY, DAB2, TCF3, DUOX2, PRKAB1, KIDINS220, EIF4ENIF1, NR5A2, AMPD3, DNASE2, NDUFV2, PENK, DPYSL2, DNAJB6, MTHFS, GALNT17, DCUN1D5, DMRT3, ABCA7,
NOX3, CHRM3, USP48, PLEKHA1, ARIH1, PDE3A, CAMK1, CRISPLD2, RPS4Y1, RNMT, UPK3B, PGBD3, MYO10, WNT10B, AGBL3, LHX9, DNAH9, LHFPL1, ALKBH8, GJA1, KCNAB1, AP3S2, ZDHHC17, NLGN1, SERINC1,
TCF21, CTNND2, LYSMD3, ATP9A, GYPA, TTPA, EYA3, RNF170, NELL2, RCOR3, RNF122, CIDEA, ST6GALNAC3, NOTCH1, SF3B5, UGT2B28, ZIC5, HOXD13, ZNF417, PGD, DNAJC8, ADAMTS16, SLC30A4, RAB8B, FOXRED1,
DOCK1, CHIT1, RPL38, PTPN2, ZPBP, ACADL, WDR72, KHDRBS1, TAF11, E2F7, MORN3, SIX1, POU3F1, YWHAQ, LIG4, CAV1, WDR27, OLFM2, ANKS1A, KCTD4, VAMP4, TDRD9, GNLY, ZNF225, ZNF638,
MRPL27, RNF10, MTRF1, ZNF502, KIF9, RPRM, PRC1, RPS8, LOXL1, KPNA4, TRIB2, FBXW12, SLC26A4, TNNT3, HOXD4, VHL, SRRM1, ALDH3B2, KCNJ3, GALNT13, RAB28, KLK2, RNF141, TIRAP, MPPED2,
NOX5, RXRG, LRRC28, SPATA19, SHMT2, RAB3GAP2, SMAD1, GRB14, RAB11FIP2, GALNT2, GPNMB, GATA4, SH3GL2, USP12, STK10, RCN1, SNRPF, PAPOLG, MMAA, TIMM8B, HDLBP, DDX25, CDKN3, ZBTB24, GALNT7,
HS3ST1, DUSP16, ZPLD1, PDE9A, USP15, EZH1, SFTPD, PTPN23, GNPDA2, ISOC1, DYNLL1, HOXB1, TPX2, COPS8, IRS2, CLPB, SFT2D2, GRHL1, TMEM101, ZNF536, HHAT, DAO, HES1, PER1, SYT15,
SEC14L2, EBPL, NTF3, TRAFD1, ESPL1, SFMBT2, TNRC6C, MCHR2, THBS1, ANKHD1, CH25H, CNTNAP1, CCDC7, PTPRN2, TFAP2C, OPA1, GABRG1, EIF4E3, XRCC5, TRPS1, FRAT2, TXNDC5, NCOA7, VKORC1, ZNF541,
RGS18, PTP4A2, MC5R, PLCB4, ERBB4, MAP3K6, ZNF436, LTBR, ZNF234, RPS12, SLC12A9, DNAJB14, PRKCQ, FBXO5, LPIN1, BCKDHB, NDUFV3, PPARG, OSBP, ACO1, LRRTM4, AHRR, SMARCA2, DOCK8, GPC6,
PLEKHA5, PAG1, MTPN, PPP1R12C, CHRM5, CSNK1G3, CHN1, SLC28A1, TIPARP, ZIC1, MBD2, ELMOD1, LSM12, IRX6, BRMS1L, MTNR1B, WDR75, GATM, PDE2A, SLC18A3, PRDM4, EGFL7, ZNF143, LOX, TDRD3,
PSIP1, DYSF, EN2, SH3BGRL, CLASP2, POLR3C, AFG2B, MRPL23, ARHGAP6, IMMT, PTHLH, DYRK2, KIT, FHIT, NR2F1, STMN1, ARHGEF9, LGI4, ZNF407, RORA, NFATC1, LCTL, MCTP2, PHF21A, UGT2B7,
RPL21, CDC7, HAND2, DIAPH3, CNTN4, ZNF44, GRM7, TGFBR2, LMBRD1, BTNL3, TAF5L, JARID2, YAF2, BMP4, PPRC1, VRK2, RPS6KA1, RPP21, RGS2, DAPK2, RASSF3, ROBO3, ADPGK, KBTBD6, ANXA10,
SHH, TNFSF4, PYCR1, SLC4A9, SLC16A7, GSTA4, ZCWPW2, EED, RTN3, CCDC60, FBXW11, SYT4, PPCS, NFIA, EMX1, ANP32A, MAP3K7, HGS, OSBPL11, TPM1, STEAP1, PPP1R3A, PITPNB, RNASE4, ANKRD30A,
IFNAR2, PYDC1, ADAM18, ZNF230, MAFG, ZCCHC4, GUF1, RAB11FIP5, SLITRK1, ZNF587, TATDN2, MMP2, COPS2, NSUN3, RPLP1, MCHR1, PODXL, FAS, PDGFRA, RDH8, SCG2, BOC, USP34, GPHRA, AGL,
NEUROG1, WDR48, GSTP1, SIX6, ASB12, FDFT1, STOML1, CRB2, MPHOSPH10, MIER1, ZP4, STXBP5, BCL11B, MOV10, AGTR1, AFF2, RASL11A, AEBP2, TBX19, ST8SIA3, CD1D, USP36, HEY1, TNFAIP3, REL,
ANK1, FXYD7, ARHGAP18, KCTD12, RSRC1, FAH, FMNL3, ZCRB1, SYT7, PRTG, TMEM45A, EEA1, MTAP, PFDN5, AKT3, AGPS, ADCY9, FECH, ACSL1, CRH, TRIM67, MKRN2, ESRRB, FOXP1, PERP,
LRRC17, GGH, ITM2B, RPL7, CPZ, ANAPC4, HOXD8, FMR1NB, CDH6, NR4A1, CETN3, NAPA, XPO1, PDZD8, ADAM29, PROK1, BCL11A, DLL1, POP5, CACNB2, RAE1, FBXO11, SEMA5B, DMRT2, PTAFR,
KBTBD7, RNF39, ZNF646, PCDH10, TMTC1, GRM8, CCR8, ADRA1A, ZNF384, ZIC4, EMX2, ATP12A, IRAK2, SSR3, PRDM13, IPO7, FGF18, ARV1, KCNH1, WDR4, TXK, RPS27L, SPRY3, MXD4, SNAP25,
SLIT2, ELOVL5, EDIL3, IPO8, GCLC, CHORDC1, FLRT3, LDB1, AMY1A, POU4F3, TTC21A, ZNF471, GRPEL1, COLEC12, TTYH2, ZNF681, RS1, DOK4, ME2, ZNF224, ZIM2, BCL2A1, MORF4L1, SEMA3D, KIAA0513,
RNF44, BMP2, XYLT2, SCOC, LACTB, LRRTM3, NUDT4, NUP155, SLC44A5, SLC30A10, SYN1, EGLN3, FIGN, APP, MRPL41, MRPL35, CPN2, STC2, ABCG8, DUS3L, ZFP64, PSMB1, FAM89A, CIT, EPS8L1,
TIPRL, DCP1B, ALCAM, CDH12, CDH23, MLXIP, WWOX, FZD3, SOX8, SI, FRMPD4, SPATA21, GNS, NKX6-1, ZDHHC7, SMAD6, ZNF605, IGFBPL1, PYCARD, GSTA5, CDON, TMEM39B, TBK1, THBS2, GFRA2,
MANSC1, TRIM31, ACACB, RNF139, MAML3, SPR, CDKN2C, AAAS, NAP1L1, CYGB, ST7, TSEN2, PLSCR1, RFC3, COL25A1, SPO11, SLC25A4, KDR, DRD5, TFAP2A, KCNV1, FOSB, PTGER4, MRPS28, CALD1,
CDX2, PPIC, NRTN, LAT, FUT9, ARHGEF11, TGDS, TRAPPC3, CLN5, ADAMTS7, MEF2D, TLE3, NOL4, TMED3, PPM1B, SATB1, ASCL4, RRAGC, IL11, ICAM4, PKIB, CHRM2, ELP4, ERCC1, OSBPL5,
KIF1B, USP29, RBMX, PDCD6IP, ZNF704, ALDH7A1, DCUN1D4, MDH2, UBE2E3, TRH, ATP9B, CTTNBP2NL, POSTN, CREB3L1, E2F5, MET, HEXB, ALOX5, GOT2, RSBN1, SAE1, ADAM2, CDH13, SRFBP1, UXS1,
STX11, MATN1, ZNF136, KCNH8, DTNA, PSMA6, SMAD4, CLEC3A, FZD7, RNF125, RHAG, ECRG4, SERBP1, ZNF100, DICER1, PEX13, NEDD4, IRX1, LRCH1, NR3C2, BDNF, VPS33B, LMX1B, CSNK1A1L, HOXC11,
SHCBP1, CYB5R4, NEGR1, EXTL3, SHOX2, INSIG1, CAPZA2, RDH13, SUMO1, PDE8A, SLC4A3, THOC1, ADAMTS1, COL5A3, XYLT1, EPHA7, ADAMTS20, KLK4, SFI1, MMP25, NASP, KIF2C, MRPS31, FLT3, DCT,
REEP1, TRIM2, MANEA, ZNF563, GPHN, ABHD5, PAX5, HAVCR2, CHAF1A, LYPLAL1, NXPH4, DISP1, NUDCD3, TNFRSF13C, UNC13B, COQ5, STAMBPL1, CHD2, CERK, XKR3, GUCY2F, SCRG1, SLC1A6, GPR161, LONRF2,
HEY2, ARL14, MRPS9, ATP6V1D, ZNF579, TBC1D22A, TGFBR3, HTR2C, RPS9, MGST2, IGSF11, CHFR, SLC17A7, CCDC17, STAG1, LDLRAD2, FBXO9, OLFM4, FSHB, SMYD5, MAN1A2, MYO1A, LRP1, RAB40B, ZNF223,
SYF2, SLC13A3, ZNF222, SH3GL1, SEH1L, GMPS, HOXC10, GLT1D1, CAPZA1, FRRS1, USP30, PDCD6, THRB, TAL2, NINJ2, MAP1LC3C, KCNJ2, DBX2, TDRD6, RAB34, PLAGL1, TLCD1, TFAP4, FOLH1, BAGE3,
KPNA3, NAALADL2, TPM4, RPSA, MRPL39, NBEA, TAF1B, TANC1, RELA, NRN1, RASEF
